lateral part of r8B
Mus musculus, Enrichr library Allen Brain Atlas

Set type: genes expressed above or below the brain average in a brain structure
Resource: http://www.brain-map.org/

Up-regulated or higher (301):
Aanat, Aass, Abca7, Abcc6, Abtb2, Acbd3, Accs, Acrbp, Adamdec1, Adgre1, Ahsg, Alg9, Amn, Angptl6, Anxa4, Apoa5, Apobec4, Arhgef37, Arl5b, Asb11, Asb9, Aspg, Atp4a, Axin1, Bbs10,
Bcl3, Best2, Bik, Bpifa3, C10ORF2, C16ORF62, C1ORF74, C20ORF195, C2cd4a, C8ORF74, Calcr, Casp8ap2, Cass4, Cav1, Ccdc34, Ccl28, Ccne2, Ccr6, Ccs, Cd300lf, Cd79b, Cdca4, Cenpk, Cideb, Cln8,
Cnih3, Ccr4, Cops9, Crygs, Cxcl10, Cyp1b1, Dbh, Dck, Dcn, Ddx60, Dkk4, Dlx2, Dmrta1, Dnai7, Dock8, Dok4, Dpysl4, Efhd1, Elof1, Engase, Epgn, Ephx3, Erbin, Etv3, Evx2,
Exosc1, F11, Fam169a, FAM90A1, Fance, Fars2, Fbxo17, Fcgbp, Fez2, Fgf20, Fgfrl1, Fmn1, Folr2, Foxr1, Frem2, Frs3, Galnt12, Galnt4, Gba1, Gbe1, Gemin5, Gfap, Gfi1, Ghrh, Ghsr,
Gjd2, Gk2, Gna14, Gp9, Gpha2, Gpn3, Gpr108, Gpr157, Gpr183, Gpx7, Grap2, Grin3b, Gsdmd, Gsdme, Gtf3a, H3c8, Hapln1, Hars1, Heatr6, Hectd3, Herc6, Hilpda, HLA-A, Hmx1, Hoxc4,
Hrh1, Htr7, Hycc2, Il12rb1, Il17f, Il18rap, Ing1, Irf6, Irgm1, Itgb1bp2, Junb, Kcna10, Kcna7, Kcng1, Kctd5, Kdm5d, Khk, Klf1, Kremen2, Krt28, Krt4, Lims1, Lmo2, Lrrc69, Lsm2,
Lsp1, Mall, Mapk12, Mboat1, Mc3r, Mcc, Mefv, Mfsd1, Mmp3, Mob3c, Mospd3, Mrpl33, Ms4a13, MS4A6A, Msgn1, Msto1, Myo1g, Neu2, Nrf1, Nfe2l2, Nod2, Myc, Nr1h3, Nr2e3, Nrg4,
Nudcd2, Nxnl2, Oas3, Or13a1, Or13g1, Or4c3, Or4m1, P2rx3, Pak2, Parp16, Parvb, Pax9, Pcdhb2, Pcsk4, Pcsk9, Pde8a, Ggt1, Phkg1, Pigx, Pik3cg, Pilrb1, Pkd1l3, Plg, Pms1, Poc1b,
Pou2f3, Pou4f1, Pou4f3, Prkab1, Prkd3, Prrx2, Prss41, Prss42, Pspn, Pter, Ptpn18, Ptprm, Ptprt, Qrich2, Rab32, Rap2c, Rbm4b, Rcc1l, Reep6, Relb, Rgs19, Rgsl1, Rnf152, Rnf213, Rpap1,
Rwdd2b, Samd3, Saxo4, Scfd1, Scn9a, Sema4a, Setbp1, Shh, Shq1, Shroom1, Siah3, Sit1, Slc10a5, Slc11a2, Slc15a5, Slc16a6, Slc18a1, Slc22a15, Slc33a2, Slc44a3, Slc4a8, Slc6a14, Smpx, Smyd4, Snx8,
Spaca4, Spns3, Srms, St8sia4, Stambpl1, Stox1, Sycp3, Syt15, Taf1d, Tap1, Tas1r3, TAS2R1, TAS2R16, TAS2R60, Tbx15, Thada, Thtpa, Tigd4, Tiprl, Tmc3, Tmco5a, Tmem117, Tnfrsf11b, Tnfsf18, Tnni3,
Tnnt2, Top2a, Tph2, Trdn, Trim28, Trim36, Tstd1, Ttc9c, Tyms, Utf1, Vegfd, Wdfy4, Wdr27, Wdr72, Wnt10b, Wnt2b, Wnt4, Xpnpep2, Zfp618, Zfp69, ZNF208, ZNF362, ZNF384, ZNF559-ZNF177, Zp2,
Zpbp

Down-regulated or lower (300):
Slc10a2, Nop2, Arhgef6, Commd3, Hmgn1, Cntrob, Gga1, Abhd13, Pcmtd2, Alcam, Pank3, F2rl1, Zfp36l1, Matr3, Metap2, Mprip, Rbm45, Naa35, Oxnad1, Senp2, Sike1, Fkbp15, Trappc9, Chrnb2, Pisd,
Tpsg1, Csf1r, Nob1, Psd2, Wtip, Armc1, Rnf141, Hnrnpu, ZNF416, Pla2g4e, Cul2, Otud6a, Ilk, Sobp, Srsf7, Tmem68, Ndufb11, Lrrc4b, P4hb, Tafa3, Kcnj9, Samd14, Ddah1, Ubp1, Mlf2,
Serpine2, Scly, Ahsa1, Dhrs7b, Rpf2, Kmt5b, Trmt2a, Ncoa3, Rpl11, Nos2, Pkm, Csnk2a1, Pdss1, Tex9, Fam20b, Cnot9, Vash1, Mpv17l2, Pten, Cabin1, Srsf6, Pigyl, Nucks1, Ccnl2, Cyc1,
Fxn, Cirsr, Clk4, Aldh3a2, Neu3, Ap4e1, Adnp2, Cul1, Edc4, Eif2ak2, Elmo2, Pigl, Kirrel3, Rsbn1, Sgms1, Sqor, Tjp2, Kat2a, Slc16a13, Pcdha6, Fam110c, Ndel1, Ccdc158, Gamt, Psmd3,
Aplp2, Ncln, Vldlr, Krabd3, Rhpn2, Thrap3, Cnot10, Atp6v0a2, Med17, Rars2, Amotl2, Sh2b1, Nhlh2, Slc27a1, Prrc2a, Arcn1, Sh3pxd2b, Vtn, Itpr1, Hacl2, Nr2f2, Cert1, Itgb7, Gria2, Cd47,
Slc17a9, Zp1, ZNF780A, Fxr2, ZNF334, Uggt2, Mat2a, Ncoa1, Fbxo4, Stk16, Mtmr4, Dnajc4, Apbb1ip, Mnd1, Fundc2, Mast3, Xrcc2, Commd7, Tial1, Anapc16, Cpsf7, Api5, Dctn1, Tef, Hnrnph1,
Tsku, Sdhc, Rnf135, Dpy19l3, Esco1, Shank2, Eif3c, Ereg, Esam, Macroh2a1, Or56a3, Spg21, Flcn, Eif4ebp1, Retreg2, Spink1, Tmem108, Rictor, Pdx1, Usp4, Tdrkh, Nedd8, Ptprn2, Rpgr, Rtn4,
Tbc1d10a, 1700024G13Rik, Ect2, Bbs9, SERPINB4, Blk, Atf7ip, Slc71a2, Rp1l1, Dnm1, ZNF91, Arid4a, Svbp, Adgrl3, Fermt2, Vps52, Rbbp7, Actb, Oaf, Spock3, Ift38, Gjc1, Agxt, Egfl7, C1qc,
Chrac1, Klf4, Slc25a23, Chd3, Rmi1, Arhgap28, Iffo2, Sidt2, Dis3l2, Ifrd2, Azi2, Katnal1, Spcs1, Exosc10, Utp23, Lars1, Tmem245, Bclaf1, Prpf6, Med29, Cdk17, Slc6a1, Setdb1, C6ORF201, Pes1,
Ccdc28a, Zhx2, Sap130, Itpripl2, Myt1l, Inpp1, Itgb8, Olah, Asrgl1, Pglyrp1, Eef1g, Large2, Kdm5b, Banp, Tmc8, Cilk1, Mvp, Ifnar1, C1ORF54, Cdx1, Lrrtm1, Serpinb11, Spata1, Atat1, Pomgnt1,
Fcsk, Pdzd4, Fam133b, Rln1, Hnrnpl, Whr1, Ythdf3, CYP21A2, Hsd17b4, Gsg1, Cavin3, Unc13b, Eps8l2, Fbxo25, Cdc27, Vgll2, Ifitm5, Gabra1, Plec, Clic1, Itm2b, Alas1, Paf1, C9ORF152, Zfp12,
Pik3r2, Rangap1, Ctsf, Gja1, Barhl2, Tubgcp5, Sdccag8, Fam32a, Sorcs3, CES3, Wnt3a, Hmg20a, Acox1, Ca5a, Dgat2, Ehd2, Pgpep1, Tnrc6b, Megf10, Il1rn, Cpox, Atp1b2, Zfp664, Mrpl2, Mettl25b
